Organism: Saccharomyces cerevisiae
Source: YeastEnrichr
Each entry lists genes annotated to a Gene Ontology biological process.

## regulation of secretion by cell (GO:1903530)
Genes: SRO7, SEC4, GYL1, SRO77, SWF1, SFH5

## response to nutrient levels (GO:0031667)
Genes: SNO4, HSP33, HSP32, HSP31, TTI2

## polysaccharide catabolic process (GO:0000272)
Genes: PGU1, MRX18, EXG1, EXG2, SPR1

## protein localization to endoplasmic reticulum (GO:0070972)
Genes: YET2, YET1, YET3, SEC16, EMP65

## regulation of sterol import by regulation of transcription from RNA polymerase II promoter (GO:0035968)
Genes: CLA4, ECM22, SUT2, STE20, SUT1, SKM1, UPC2

## assembly of actomyosin apparatus involved in mitotic cytokinesis (GO:1902407)
Genes: HOF1, BNR1, TPM2, PFY1, TPM1, BNI1

## regulation of helicase activity (GO:0051095)
Genes: MSH3, MTE1, MSH6, MUS81, MSH2, RIM1, SQS1

## negative regulation of actin nucleation (GO:0051126)
Genes: BBC1, LSB1, PIN3, CRN1, SLA1, AIM7

## cellular response to organonitrogen compound (GO:0071417)
Genes: ASI2, ASI3, ASI1, GTR1, GTR2, KOG1

## glycerolipid catabolic process (GO:0046503)
Genes: PGC1, SPO1, PLB3, GDE1, PLB2, PLB1

## modification-dependent macromolecule catabolic process (GO:0043632)
Genes: RUB1, NGL3, RPS31, RPL40A, RPL40B

## plasma membrane bounded cell projection assembly (GO:0120031)
Genes: CDC10, CDC11, CDC12, SHS1, DYN2, SPR3, SPR28, CDC3

## peptidyl-S-diacylglycerol-L-cysteine biosynthetic process from peptidyl-cysteine (GO:0018231)
Genes: SHR5, PFA3, ERF2, SWF1, PFA5, PFA4

## cell wall (1->3)-beta-D-glucan metabolic process (GO:0034407)
Genes: GAS1, GAS3, GAS2, GAS5, GAS4

## cell wall beta-glucan biosynthetic process (GO:0034410)
Genes: GAS1, GAS3, GAS2, GAS5, GAS4

## glucose homeostasis (GO:0042593)
Genes: EMI2, HXK2, HXK1, NGK1, GLK1

## fungal-type cell wall (1->3)-beta-D-glucan metabolic process (GO:0071969)
Genes: GAS1, GAS3, GAS2, GAS5, GAS4


Collection: GO Biological Process 2018
